Factor: D (Dichaete)
Species: Drosophila melanogaster
Database: GTRD 18.06
Method: at least one ChIP-seq meta-cluster of the factor in the promoter, -1000 to +100 bp from the transcription start site

Bound genes (7):
CG4702, CG7601, CG9168, CIA30, insc, sktl, wb
